Organism: Homo sapiens
Source: GeneSigDB
Tissue: Breast
Study organism: Human
Platform: affy_U133A
Source paper: PMID 15548681, Table31

Genes (31):
BUB3 CCNA2 CCND3 CDC25C CDK2 CFLAR CIAO1 CITED2 ESPL1 FANCI KIF2C LIG1 MCM2 MELK MIR106B MKI67 MYB MYBL2 NME1-NME2 PNP POLA2 PRIM1 RBM5 RELA RFC3
RRM2 TIAL1 TK1 TOPBP1 UCK2 YES1

Signature: Breast_Wang04_36genes
Table 3. Gene expression was analyzed in five pairs of 5-fluorouracil (5-FU) resistant and parental cancer cell lines on DNA microarrays. Signature of 5-FU resistance associated genes identified in supervised analysis Abbreviations: ID, identification; OPRT, orotate phosphoribosyltransferase; FUMP, 5-fluorouridine monophosphate; FdURd, 5-fluoro-2´-deoxyuridine; FUR, fluorouridine; FADD, Fas-associated death domain; PNP, pyrimidine nucleoside phosphorylase; FdUMP, fluorodeoxyuridine monophosphate; UMPK, uridine monophosphate kinase. * Mean fold change of resistant/sensitive signal. Negative values, down-regulation; figures in parentheses, range of fold change in paired cell lines. † Altered but not statistically significant. ‡ The probe set used to indicate the fold change.
